GO term: AP-5 adaptor complex
Species: Dictyostelium discoideum
Database: Gene Ontology annotations
Description: An AP-type membrane coat adaptor complex that in humans consists of beta5, zeta, mu5 and sigma5 subunits and is found associated with membranes in the endosomes; it is not clear whether AP-5 forms clathrin coats in vivo.
Identifier: GO:0044599
Synonyms: adaptor protein-5 adaptor complex
Parent terms: is a AP-type membrane coat adaptor complex
Aspect: cellular component
Evidence codes: IEA electronic annotation

Genes annotated directly (1):
- DDB_G0293988 (hypothetical protein): part of, IEA
